ranbp3a
Danio rerio, FishEnrichr library GO Biological Process 2018

Set type: genes annotated to a Gene Ontology biological process

Genes (53):
- arf1 (ARF GTPase 1)
- arf4a (ARF GTPase 4a)
- arf4b (ARF GTPase 4b)
- arfip1 (ARF interacting protein 1)
- arfip2a (ARF interacting protein 2a)
- arfip2b (ARF interacting protein 2b)
- arfrp1 (ARF related protein 1)
- arl11 (ARF like GTPase 11)
- arl4aa (ARF like GTPase 4Aa)
- arl4ca (ARF like GTPase 4Ca)
- arl4cb (ARF like GTPase 4Cb)
- ift22 (intraflagellar transport 22 homolog (Chlamydomonas))
- ift27 (intraflagellar transport 27 homolog (Chlamydomonas))
- ift70 (intraflagellar transport 70)
- iqcb1 (IQ motif containing B1)
- kif13a (kinesin family member 13A)
- rab11ba (RAB11B, member RAS oncogene family, a)
- rab11bb (RAB11B, member RAS oncogene family, b)
- rab39ba (RAB39B, member RAS oncogene family a)
- rab3aa (RAB3A, member RAS oncogene family, a)
- rab3b (RAB3B, member RAS oncogene family)
- rab3c (RAB3C, member RAS oncogene family)
- rab40b (RAB40B, member RAS oncogene family)
- rab40c (RAB40c, member RAS oncogene family)
- rab42a (RAB42, member RAS oncogene family a)
- rab4a (RAB4a, member RAS oncogene family)
- rab4b (RAB4B, member RAS oncogene family)
- rab7a (RAB7a, member RAS oncogene family)
- ranbp3b (RAN binding protein 3b)
- scamp1 (secretory carrier membrane protein 1)
- scamp2 (secretory carrier membrane protein 2)
- scamp3 (secretory carrier membrane protein 3)
- scamp4 (secretory carrier membrane protein 4)
- scamp5a (secretory carrier membrane protein 5a)
- scamp5b (secretory carrier membrane protein 5b)
- sgsm1a (small G protein signaling modulator 1a)
- sgsm1b (small G protein signaling modulator 1b)
- si:ch1073-165f9
- si:ch1073-55a19
- si:dkey-238d18
- si:dkey-34d22
- snx27a (sorting nexin 27a)
- snx27b (sorting nexin 27b)
- stx1a (syntaxin 1A (brain))
- stx1b (syntaxin 1B)
- stx3a (syntaxin 3a)
- tbc1d30 (TBC1 domain family, member 30)
- trim23 (tripartite motif containing 23)
- vps26a (VPS26, retromer complex component A)
- vps26b (VPS26, retromer complex component B)
- vps26c (VPS26 endosomal protein sorting factor C)
- wls (Wnt ligand secretion mediator)
- zgc:101559 (zgc:101559)
